primary microcephaly
Homo sapiens, DISEASES (Jensen lab), knowledge channel; confidence from 1 to 5

A microcephaly characterized by microcephaly present at birth, where the brain is small but has normal architecture, and nonprogressive mental retardation.

Identifier: DOID:0070297
Parent terms: is a microcephaly
Child terms with annotated genes: autosomal recessive primary microcephaly (8)

Genes annotated directly: confidence 5, MedlinePlus (8):
CDK5RAP2, ASPM, CPAP, CEP152, KNL1, STIL, MCPH1, WDR62
